Dwarfism, Pituitary
Mus musculus, miEAA, MNDR mature

microRNAs (14):
- mmu-miR-140-5p
- mmu-miR-96-5p
- mmu-miR-501-5p
- mmu-miR-707
- mmu-miR-29b-3p
- mmu-miR-470-5p
- mmu-miR-382-5p
- mmu-miR-27a-3p
- mmu-miR-29c-3p
- mmu-miR-411-5p
- mmu-miR-676-5p
- mmu-miR-22-3p
- mmu-miR-669b-5p
- mmu-miR-146a-5p
